Kleefstra syndrome
Danio rerio, Alliance of Genome Resources disease annotations

A syndrome that is characterized by developmental delay and intellectual disability, severely limited or absent speech, and weak muscle tone.

Identifier: DOID:0080597
Parent terms: is a intellectual disability; is a congenital heart disease; is a syndrome; is a Craniofacial Abnormalities
Child terms with annotated genes: Kleefstra syndrome 1 (3); Kleefstra syndrome 2 (3)
Evidence codes: IEA electronic annotation

Associated genes (2):
- ehmt1a (euchromatic histone lysine methyltransferase 1a): implicated via orthology, IEA based on EHMT1 (Hsa)
- ehmt1b (euchromatic histone lysine methyltransferase 1b): implicated via orthology, IEA based on EHMT1 (Hsa)

Further genes annotated to more specific terms (4):
ehmt2, kmt2ca, kmt2cb, kmt2d
